Organism: Homo sapiens
Source: miEAA, miRWalk GO mature

microRNAs (38):
hsa-let-7b-5p hsa-miR-100-5p hsa-miR-103a-3p hsa-miR-10a-5p hsa-miR-130b-3p hsa-miR-155-5p hsa-miR-15b-5p hsa-miR-16-5p hsa-miR-17-5p hsa-miR-18a-5p hsa-miR-19a-3p hsa-miR-19b-3p hsa-miR-200a-3p hsa-miR-200b-3p hsa-miR-204-5p hsa-miR-20a-5p hsa-miR-21-5p hsa-miR-216a-5p hsa-miR-217-5p hsa-miR-218-5p hsa-miR-25-3p hsa-miR-26a-5p hsa-miR-26b-5p hsa-miR-29a-3p hsa-miR-302b-3p
hsa-miR-320a-3p hsa-miR-324-5p hsa-miR-335-5p hsa-miR-372-3p hsa-miR-375-3p hsa-miR-484 hsa-miR-505-5p hsa-miR-520h hsa-miR-590-5p hsa-miR-652-3p hsa-miR-92a-3p hsa-miR-93-5p hsa-miR-98-5p

microRNA set: GO0034713 type i transforming growth factor beta receptor binding
